# Highly expressed in Pericyte brain

Organism: Mus musculus
Source: miEAA, Cellular miRNAome Highly expressed mature

microRNAs (10):
mmu-let-7c-5p mmu-let-7f-5p mmu-miR-100-5p mmu-miR-127-3p mmu-miR-143-3p mmu-miR-21a-5p mmu-miR-22-3p mmu-miR-26a-5p mmu-miR-30a-5p mmu-miR-92a-3p
